microRNA set: core mediator complex (GO:0070847)
Species: Mus musculus
Database: miEAA, GO Annotations indirect mature

microRNAs (54):
mmu-miR-181a-5p, mmu-miR-709, mmu-miR-24-3p, mmu-miR-149-5p, mmu-miR-5101, mmu-miR-449b, mmu-miR-3085-3p, mmu-miR-3064-5p, mmu-miR-34c-5p, mmu-miR-1199-5p, mmu-miR-706, mmu-miR-669b-5p, mmu-miR-1896, mmu-miR-3089-5p, mmu-miR-431-5p, mmu-miR-124-3p, mmu-miR-449c-5p, mmu-miR-5134-5p, mmu-miR-30e-5p, mmu-miR-1981-5p, mmu-miR-1195, mmu-miR-876-5p, mmu-miR-5125, mmu-miR-449a-5p, mmu-miR-17-5p,
mmu-miR-1971, mmu-miR-129-2-3p, mmu-miR-3473d, mmu-miR-129-5p, mmu-miR-298-5p, mmu-miR-674-5p, mmu-miR-3470a, mmu-miR-10b-5p, mmu-miR-10a-5p, mmu-miR-146a-5p, mmu-miR-466f-3p, mmu-miR-3069-5p, mmu-miR-467f, mmu-miR-339-5p, mmu-miR-3065-5p, mmu-miR-669c-3p, mmu-miR-34a-5p, mmu-miR-466q, mmu-miR-340-5p, mmu-miR-290b-5p, mmu-miR-34b-5p, mmu-miR-3110-5p, mmu-miR-495-3p, mmu-miR-363-5p, mmu-miR-669e-5p,
mmu-miR-1192, mmu-miR-129-1-3p, mmu-miR-804, mmu-miR-742-3p
